Histone deacetylase 2 (HDAC2)
Therapeutic Target Database, clinical trial target

Gene: HDAC2
Synonyms: HD2
Class: Carbon-nitrogen hydrolase
EC number: EC 3.5.1.98
Function: Gives a tag for epigenetic repression and plays an important role in transcriptional regulation, cell cycle progression and developmental events. Histone deacetylases act via the formation of large multiprotein complexes. Forms transcriptional repressor complexes by associating with MAD, SIN3, YY1 and N-COR. Interacts in the late S-phase of DNA-replication with DNMT1 in the other transcriptional repressor complex composed of DNMT1, DMAP1, PCNA, CAF1. Deacetylates TSHZ3 and regulates its transcriptional repressor activity. Component of a RCOR/GFI/KDM1A/HDAC complex that suppresses, via histone deacetylase (HDAC) recruitment, a number of genes implicated in multilineage blood cell development. May be involved in the transcriptional repression of circadian target genes, such as PER1, mediated by CRY1 through histone deacetylation. Involved in MTA1-mediated transcriptional corepression of TFF1 and CDKN1A. Responsible for the deacetylation of lysine residues on the N-terminal part of the core histones (H2A, H2B, H3 and H4).

Drugs by highest clinical status
Phase 1/2: CHR-3996 (inhibitor)
Patented: PMID29671355-Compound-74 (inhibitor); PMID29671355-Compound-59 (inhibitor); PMID29671355-Compound-55 (inhibitor); PMID29671355-Compound-11 (inhibitor); PMID29671355-Compound-9 (inhibitor); PMID29671355-Compound-8 (inhibitor); PMID29671355-Compound-61 (inhibitor); PMID29671355-Compound-23 (inhibitor); PMID29671355-Compound-44 (inhibitor); PMID29671355-Compound-56 (inhibitor); PMID29671355-Compound-67 (inhibitor); PMID29671355-Compound-31 (inhibitor); PMID29671355-Compound-21 (inhibitor); PMID29671355-Compound-62 (inhibitor); PMID29671355-Compound-43 (inhibitor); PMID29671355-Compound-25 (inhibitor)
Investigative: N8-hydroxy-2-methoxy-N1-phenyloctanediamide (inhibitor); N-(4'-acetyl-4-aminobiphenyl-3-yl)benzamide (inhibitor); N-Hydroxy-E-3-(4'-chlorobiphenyl-4-yl)-acrylamide (inhibitor); N7-hydroxy-2-methoxy-N1-phenylheptanediamide (inhibitor); N7-hydroxy-N1-phenyl-2-propoxyheptanediamide (inhibitor); N-(4-amino-4'-vinylbiphenyl-3-yl)benzamide (inhibitor); N-(4-amino-3'-methoxybiphenyl-3-yl)benzamide (inhibitor); KAR-1880 (inhibitor); N-(2-amino-5-(pyridin-4-yl)phenyl)benzamide (inhibitor); N-(4-amino-3'-methylbiphenyl-3-yl)benzamide (inhibitor); N-(3'-acetyl-4-aminobiphenyl-3-yl)benzamide (inhibitor); N-(4-amino-4'-fluorobiphenyl-3-yl)benzamide (inhibitor); N8,2-dihydroxy-N1-phenyloctanediamide (inhibitor); N-(2-amino-5-(furan-3-yl)phenyl)benzamide (inhibitor); N-Hydroxy-E-3-(biphenyl-4-yl)-acrylamide (inhibitor); 2-(allyloxy)-N8-hydroxy-N1-phenyloctanediamide (inhibitor); 2-(benzyloxy)-N7-hydroxy-N1-phenylheptanediamide (inhibitor); N-(4-amino-4'-bromobiphenyl-3-yl)benzamide (inhibitor); N-(2-amino-5-(furan-2-yl)phenyl)benzamide (inhibitor); 5-(Biphenyl-4-yl)-pentanoic acid N-hydroxyamide (inhibitor); N-(4-aminobiphenyl-3-yl)benzamide (inhibitor); N-(2-amino-5-(benzofuran-2-yl)phenyl)benzamide (inhibitor); N-(2-aminophenyl)benzamide (inhibitor); N-(4-amino-4'-methoxybiphenyl-3-yl)benzamide (inhibitor); N-Hydroxy-E-3-(4'-cyanobiphenyl-4-yl)-acrylamide (inhibitor); N-(2-amino-5-(thiazol-2-yl)phenyl)benzamide (inhibitor); N-(2-aminophenyl)quinoxaline-6-carboxamide (inhibitor); 7-Biphenyl-4-yl-heptanoic acid hydroxyamide (inhibitor); 8-(Biphenyl-4-yloxy)-2-oxo-octanoic acid (inhibitor); 1,1,1-Trifluoro-8-phenoxy-octan-2-one (inhibitor); 7-(Biphenyl-4-yloxy)-heptanoic acid hydroxyamide (inhibitor); 7-Phenoxy-heptanoic acid hydroxyamide (inhibitor); 1,1,1-Trifluoro-8-(4-phenoxy-phenoxy)-octan-2-one (inhibitor); N-(4-hydroxybiphenyl-3-yl)benzamide (inhibitor); 8-Phenyl-octanoic acid hydroxyamide (inhibitor); 8-(Biphenyl-3-yloxy)-1,1,1-trifluoro-octan-2-one (inhibitor); N-(2-aminophenyl)nicotinamide (inhibitor); santacruzamate A (inhibitor); N-(4-aminobiphenyl-3-yl)nicotinamide (inhibitor); N-(2-amino-5-(thiophen-2-yl)phenyl)nicotinamide (inhibitor); N-(2-aminophenyl)-4-methoxybenzamide (inhibitor); 4-Phenylbutyrohydroxamic acid (inhibitor); 8-Oxo-8-phenyl-octanoic acid hydroxyamide (inhibitor); Octanedioic acid bis-hydroxyamide (inhibitor); ST-2986 (inhibitor); 9,9,9-Trifluoro-8-oxo-nonanoic acid phenylamide (inhibitor); 7-Mercapto-heptanoic acid phenylamide (inhibitor); 6-benzenesulfinylhexanoic acid hydroxamide (inhibitor); N-(2-Mercapto-ethyl)-N'-phenyl-succinamide (inhibitor); 7-Mercapto-heptanoic acid biphenyl-4-ylamide (inhibitor); N-Hydroxy-4-phenylacetylamino-benzamide (inhibitor); 6-(2-Bromo-acetylamino)-hexanoic acid phenylamide (inhibitor); N-Hydroxy-4-(phenylacetylamino-methyl)-benzamide (inhibitor); 7-(Biphenyl-4-yloxy)-1-oxazol-2-yl-heptan-1-one (inhibitor); Octanedioic acid hydroxyamide pyridin-4-ylamide (inhibitor); N-(6-Mercapto-hexyl)-benzamide (inhibitor); 4-Hydroxy-N-(5-hydroxycarbamoyl-pentyl)-benzamide (inhibitor); N-Hydroxy-4-((R)-2-phenyl-butyrylamino)-benzamide (inhibitor); 6-benzenesulfonylhexanoic acid hydroxamide (inhibitor); 9-(Biphenyl-4-yloxy)-1,1,1-trifluoro-nonan-2-one (inhibitor)
Investigative: Thioacetic acid S-(6-phenylcarbamoyl-hexyl) ester (inhibitor); 4-Butyrylamino-N-hydroxy-benzamide (inhibitor); 7-(Naphthalen-2-yloxy)-1-oxazol-2-yl-heptan-1-one (inhibitor); 7-Mercapto-heptanoic acid biphenyl-3-ylamide (inhibitor); 5-(4-hydroxyphenyl)-3H-1,2-dithiole-3-thione (inhibitor); N-Hydroxy-4-(2-phenyl-butyrylamino)-benzamide (inhibitor); 4-Dimethylamino-N-(6-mercapto-hexyl)-benzamide (inhibitor); 7-Mercapto-heptanoic acid pyridin-3-ylamide (inhibitor); 6-Phenoxy-hexane-1-thiol (inhibitor); 4-Benzoylamino-N-hydroxy-benzamide (inhibitor); 4-Chloro-N-(5-hydroxycarbamoyl-pentyl)-benzamide (inhibitor); 8-(Biphenyl-4-yloxy)-1,1,1-trifluoro-octan-2-one (inhibitor); 7-(Biphenyl-3-yloxy)-1-oxazol-2-yl-heptan-1-one (inhibitor); 6-Mercapto-hexanoic acid phenylamide (inhibitor); Cyclostellettamine derivative (inhibitor); N-(5-Hydroxycarbamoyl-pentyl)-4-nitro-benzamide (inhibitor); 5-Mercapto-pentanoic acid phenylamide (inhibitor); Octanedioic acid hydroxyamide pyridin-2-ylamide (inhibitor); N-(2-Mercapto-ethyl)-N'-phenyl-oxalamide (inhibitor); 2-(methylsulfonylthio)ethyl 2-propylpentanoate (inhibitor); (E)-8-Biphenyl-4-yl-1-oxazol-2-yl-oct-7-en-1-one (inhibitor); N-Hydroxy-4-((S)-2-phenyl-butyrylamino)-benzamide (inhibitor); N-Hydroxy-4-(3-phenyl-propionylamino)-benzamide (inhibitor); N-Hydroxy-4-(5-phenyl-pentanoylamino)-benzamide (inhibitor); 8-Oxo-8-phenyl-octanoic acid (inhibitor); N-Hydroxy-4-(4-phenyl-butyrylamino)-benzamide (inhibitor); 6-phenylsulfanylhexanoic acid hydroxamide (inhibitor); ST-2987 (inhibitor); 7-Mercapto-heptanoic acid quinolin-3-ylamide (inhibitor); 5-(4-Chloro-phenyl)-pentanoic acid hydroxyamide (inhibitor); 8-Mercapto-octanoic acid phenylamide (inhibitor); N-(6-Hydroxycarbamoyl-hexyl)-benzamide (inhibitor); 7-(Biphenyl-4-yloxy)-1,1,1-trifluoro-heptan-2-one (inhibitor); 7-Mercapto-heptanoic acid benzothiazol-2-ylamide (inhibitor); N-Hydroxy-4-(pentanoylamino-methyl)-benzamide (inhibitor); PSAMMAPLIN A (inhibitor)
